# phosphodiesterase I activity

Organism: Danio rerio
Source: Gene Ontology annotations
Aspect: molecular function
Evidence codes: IEA electronic annotation; ISS sequence or structural similarity

Catalysis of the sequential hydrolytic removal of 5'-nucleotides from the 3'-hydroxy termini of 3'-hydroxy-terminated oligonucleotides.

Genes annotated directly (1):
- fan1 (FANCD2 and FANCI associated nuclease 1): enables, IEA; ISS

Identifier: GO:0004528
Parent terms: is a exonuclease activity; is a phosphoric diester hydrolase activity
